Vindesine Action Pathway
Rattus norvegicus, SMPDB, Enrichment Map gene sets

Identifier: SMP0000438
Note: members projected from human orthologs

Genes (7):
Abcc1, Abcb1a, Abcc3, Ralbp1, Cdkn1a, Abcc10, Tp53
